GO term: DNA-directed DNA polymerase activity
Species: Xenopus laevis
Database: Gene Ontology annotations
Description: Catalysis of the reaction: deoxynucleoside triphosphate + DNA(n) = diphosphate + DNA(n+1); DNA-template-directed extension of the 3'-end of a DNA strand by one nucleotide at a time.
Identifier: GO:0003887
Parent terms: is a DNA polymerase activity
Aspect: molecular function
Evidence codes: IEA electronic annotation; ISS sequence or structural similarity

Genes annotated directly (1):
- pola1.S (polymerase (DNA directed), alpha 1, catalytic subunit S homeolog): enables, IEA; ISS

Genes annotated directly: enables, IEA (16):
dntt.L, polb.S, pold1.L, pole.L, polg.L, polh.S, poli.S, polk.L, poll.L, polm.S, polq.L, primpol.L, rev1.L, rev1.S, rev3l.L, rev3l.S
